hereditary neuropathy with liability to pressure palsies
Danio rerio, Alliance of Genome Resources disease annotations

A neuropathy characterized by autosomal dominant inheritance of peroneal muscle weakness, peripheral neuropathy, hyporeflexia, tomacula, segmental demyelination/remyelination, decreased motor nerve conduction that has material basis in deletion or point mutation of the PMP22 gene on chromosome 17p12.

Identifier: DOID:0060843
Synonyms: compression neuropathy; current pressure-sensitive neuropathy; familial pressure sensitive neuropathy; familial recurrent polyneuropathy; hereditary liability to pressure palsies; hereditary neuropathy with liability to pressure palsy
Parent terms: is a autosomal dominant disease; is a arthrogryposis multiplex congenita; is a motor peripheral neuropathy
Evidence codes: IEA electronic annotation

Associated genes (2):
- pmp22a (peripheral myelin protein 22a): implicated via orthology, IEA based on PMP22 (Hsa), Pmp22 (Mmu)
- pmp22b (peripheral myelin protein 22b): implicated via orthology, IEA based on PMP22 (Hsa), Pmp22 (Mmu)
